Organism: Homo sapiens
Source: Harmonizome dataset GeneRIF Biological Term Annotations
Set type: biological term
Association: gene-biological term associations from literature-supported statements describing functions of genes
Measurement: association by literature curation

Genes (12):
EHMT2 CBX1 SNAI1 CBX3 KDM4A SETD7 SIRT1 H2AX H2AZ1 CBX5 COL2A1 H3-5

Set: euchromatin
A dispersed and relatively uncompacted form of chromatin. (Gene Ontology, GO_0000791)
